# PMC8908046-Table 9.docx-0-ATM ATM

Organism: Homo sapiens
Source: Enrichr library Rummagene kinases
Set type: gene sets mined from supplementary tables of open-access papers
Resource: https://rummagene.com/

Genes (25):
ACD, BCORL1, CBL, CD79B, CTLA4, DKC1, EFL1, FANCB, FANCM, FBXW7, HAX1, ID3, KDM6A, MSH6, MTHFR, NT5C2, PIGA, PIGT, RPL15, RPS17, RTEL1, SRSF2, SYK, TYK2, XRCC1

Study: PMC8908046
